Organism: Arabidopsis thaliana
Source: Gene Ontology annotations
Aspect: cellular component
Evidence codes: IDA direct assay; IMP mutant phenotype; TAS traceable author statement

Genes annotated directly (6):
- LHCB2.1 (photosystem II light harvesting complex protein 2.1): part of, IDA PMID:23888908; IDA PMID:23995216; IMP PMID:25194026; IDA PMID:26392145
- LHCB2.2 (photosystem II light harvesting complex protein 2.2): part of, IDA PMID:23888908; IDA PMID:26392145
- LHCB2.3 (photosystem II light harvesting complex protein 2.3): part of, IDA PMID:23888908; IDA PMID:26392145
- LHCB3 (light-harvesting chlorophyll B-binding protein 3): part of, IDA PMID:11245797
- LHCB5 (light harvesting complex of photosystem II 5): part of, IDA PMID:9003179
- NPQ4 (Chlorophyll A-B binding family protein): part of, TAS PMID:10667783

GO term: PSII associated light-harvesting complex II
Protein-pigment complex associated with photosystem II.
Identifier: GO:0009517
Synonyms: LHCII
Parent terms: is a thylakoid light-harvesting complex
